Gene set: PMC5097440-12864 2016 3198 MOESM4 ESM.xlsx-Adipose ind-INDEPENDENT KD AR
Species: Homo sapiens
Database: Enrichr library Rummagene transcription factors
Study: PMC5097440
Set type: gene sets mined from supplementary tables of open-access papers
Resource: https://rummagene.com/

Genes (99):
AACS ACAD11 ACADVL ACAT1 ACAT2 ACLY ACO2 ACOT1 ACOT11 ACOT2 ACSL1 ACSM3 AGPAT2 BCKDHA COL1A1 COL1A2 COL4A1 CPT2 CYC1 CYP2E1 DBT DDO DECR1 DGAT1 DGAT2
DHCR7 DLAT DNASE2 ECH1 ECHDC1 ECHS1 EHHADH ESRRG F2 FASN FDPS FH FMO1 FN1 GINM1 GPD1 GPT GSTA1 GSTA2 GSTA3 GSTA5 GYS1 GYS2 HADH HADHB
HIBADH HSD17B4 IDH3A INSIG1 IVD KLHL2 KYAT3 LOXL2 MCCC1 MFAP5 MLYCD MNMIP1 NDUFA10 NID1 NUDT7 OLFML3 OTOP1 PC PCCB PDE3B PGD PGM1 PHYH PNPLA3 PON1
POSTN PPA1 PPARG PPARGC1B PPP1R1A PRUNE2 PYGL RBPMS2 RDH16 RETN SCD SDHB SLC25A10 SLC2A4 SLC2A5 SLC36A2 SOD2 SUCLG1 THRSP TIMP1 TKT TMEM120A TST UCK1
